Organism: Mus musculus
Source: Enrichr library MGI Mammalian Phenotype 2017
Set type: genes associated with a phenotype

Genes (16):
Noto, Sufu, Cimap3, Kif3a, Apc, Dll1, Invs, Plpp3, Lhx1, Zic2, Pkd2, Bmp4, Dnah11, Nodal, Zic3, Foxj1

Gene list: MP:0004066 abnormal primitive node morphology
